Disease: twin-to-twin transfusion syndrome
Species: Homo sapiens
Database: Alliance of Genome Resources disease annotations
Description: A neonatal anemia that is characterized by an increased number of arteriovenous anastomoses deep in the placenta. These capillary connections occur in the cotyledon portion of the placenta. Unidirectional flow can occur in these arteriovenous anastomoses and result in shunting of blood towards one twin and away from the other when the arteriovenous anastomoses are unbalanced.
Identifier: DOID:13576
Synonyms: fetal blood loss from fetal hemorrhage into co-twin; fetal hemorrhage into co-twin; fetal transfusion syndrome; fetofetal transfusion; Fetofetal Transfusions; Fetofetal Transfusion Syndrome
Parent terms: is a neonatal anemia
Evidence codes: IEP expression pattern

Associated genes (1):
- ALB (albumin): marker, IEP PMID:23208016
